regulation of Cdc42 protein signal transduction (GO:0032489)
Homo sapiens, miEAA, GO Annotations indirect mature

microRNAs (178):
hsa-miR-5699-3p, hsa-miR-6729-5p, hsa-miR-6720-5p, hsa-miR-4720-5p, hsa-miR-6891-5p, hsa-miR-548b-3p, hsa-miR-185-3p, hsa-miR-203a-3p, hsa-miR-6758-5p, hsa-miR-26a-5p, hsa-miR-3663-3p, hsa-miR-6512-3p, hsa-miR-199a-5p, hsa-miR-6787-5p, hsa-miR-135b-5p, hsa-miR-221-5p, hsa-miR-7106-5p, hsa-miR-4718, hsa-miR-924, hsa-miR-484, hsa-miR-33b-3p, hsa-miR-3621, hsa-miR-3926, hsa-miR-431-5p, hsa-miR-509-3-5p,
hsa-miR-4799-3p, hsa-miR-558, hsa-miR-4745-5p, hsa-miR-5008-5p, hsa-miR-29a-3p, hsa-miR-125b-5p, hsa-miR-451b, hsa-miR-4306, hsa-miR-10b-5p, hsa-miR-4740-3p, hsa-miR-6864-3p, hsa-miR-5698, hsa-miR-4793-3p, hsa-miR-6778-5p, hsa-miR-3672, hsa-miR-5583-3p, hsa-miR-4300, hsa-miR-135a-5p, hsa-miR-4784, hsa-miR-3135b, hsa-miR-744-5p, hsa-miR-20a-5p, hsa-miR-4726-5p, hsa-miR-4640-5p, hsa-miR-8073,
hsa-miR-185-5p, hsa-miR-4747-5p, hsa-miR-149-5p, hsa-miR-6827-5p, hsa-miR-34a-3p, hsa-miR-6870-5p, hsa-miR-16-5p, hsa-miR-33a-3p, hsa-miR-4294, hsa-miR-148a-3p, hsa-miR-10a-5p, hsa-miR-4252, hsa-miR-4486, hsa-miR-3179, hsa-miR-509-5p, hsa-miR-4779, hsa-miR-93-5p, hsa-miR-939-3p, hsa-miR-4786-5p, hsa-miR-661, hsa-miR-1233-5p, hsa-miR-33b-5p, hsa-miR-4498, hsa-miR-7703, hsa-miR-27a-3p,
hsa-miR-4271, hsa-miR-27b-3p, hsa-miR-186-5p, hsa-miR-548s, hsa-miR-124-3p, hsa-miR-338-3p, hsa-miR-3622b-5p, hsa-miR-583, hsa-miR-4481, hsa-miR-302a-3p, hsa-miR-920, hsa-miR-4695-5p, hsa-miR-615-3p, hsa-miR-519d-3p, hsa-miR-6825-5p, hsa-miR-5192, hsa-miR-455-3p, hsa-miR-4267, hsa-miR-4696, hsa-miR-1914-5p, hsa-miR-7111-5p, hsa-miR-3150b-3p, hsa-miR-6726-5p, hsa-miR-148a-5p, hsa-miR-152-3p,
hsa-miR-298, hsa-miR-4432, hsa-miR-26b-5p, hsa-miR-4428, hsa-miR-1289, hsa-miR-3190-5p, hsa-miR-4309, hsa-miR-218-5p, hsa-miR-4999-5p, hsa-miR-765, hsa-miR-3173-3p, hsa-miR-17-3p, hsa-miR-4723-5p, hsa-miR-1-3p, hsa-miR-6856-5p, hsa-miR-6722-5p, hsa-miR-3158-5p, hsa-miR-548c-3p, hsa-miR-4492, hsa-miR-627-3p, hsa-miR-199a-3p, hsa-miR-6865-5p, hsa-miR-181a-5p, hsa-miR-3613-3p, hsa-miR-6818-3p,
hsa-miR-342-3p, hsa-miR-4508, hsa-miR-6732-3p, hsa-miR-1908-5p, hsa-miR-17-5p, hsa-miR-5196-5p, hsa-miR-6802-5p, hsa-miR-5588-5p, hsa-miR-6869-5p, hsa-miR-125a-5p, hsa-miR-4684-5p, hsa-miR-206, hsa-let-7b-5p, hsa-miR-128-3p, hsa-miR-613, hsa-miR-663a, hsa-miR-6895-3p, hsa-miR-30a-5p, hsa-miR-762, hsa-miR-1305, hsa-miR-766-3p, hsa-miR-4511, hsa-miR-3202, hsa-miR-6090, hsa-miR-4649-5p,
hsa-miR-339-5p, hsa-miR-508-5p, hsa-miR-5591-5p, hsa-miR-19a-3p, hsa-miR-7854-3p, hsa-miR-6849-3p, hsa-miR-4418, hsa-miR-3198, hsa-miR-20b-5p, hsa-miR-3184-5p, hsa-miR-593-3p, hsa-miR-33a-5p, hsa-miR-106b-5p, hsa-miR-5001-5p, hsa-miR-338-5p, hsa-miR-1537-5p, hsa-miR-4693-3p, hsa-miR-6508-3p, hsa-miR-769-5p, hsa-miR-423-5p, hsa-miR-335-5p, hsa-miR-9-5p, hsa-miR-4644, hsa-miR-4781-5p, hsa-miR-320a-3p,
hsa-miR-181d-3p, hsa-miR-4421, hsa-miR-6815-5p
